Organism: Saccharomyces cerevisiae
Source: YeastEnrichr library PPI Hubs BioGRID 2018
Set type: interaction partners of the named gene

Genes (66):
- BUD20 (Bud20p)
- RPT5 (proteasome regulatory particle base subunit RPT5)
- VAM6 (Vam6p)
- IMD3 (IMP dehydrogenase IMD3)
- SBP1 (Sbp1p)
- PAT1 (deadenylation-dependent mRNA-decapping factor PAT1)
- MLP2 (Mlp2p)
- CDC28 (cyclin-dependent serine/threonine-protein kinase CDC28)
- NIP7 (ribosome biosynthesis protein NIP7)
- CLA4 (serine/threonine protein kinase CLA4)
- RPL35A (60S ribosomal protein uL29 RPL35A)
- SLF1 (Slf1p)
- RLI1 (Fe-S cluster-binding ribosome biosynthesis protein)
- KRR1 (ribosome biosynthesis protein KRR1)
- NAF1 (RNA-binding snoRNP assembly protein)
- NOP12 (rRNA-processing protein NOP12)
- PUF3 (mRNA-binding protein PUF3)
- PUF2 (Puf2p)
- SSB1 (Hsp70 family ATPase SSB1)
- HEK2 (Hek2p)
- YOR1 (ATP-binding cassette transporter YOR1)
- SPB4 (ATP-dependent RNA helicase SPB4)
- NOP13 (Nop13p)
- RKR1 (ubiquitin-protein ligase RKR1)
- HHF1 (histone H4)
- SRO9 (Sro9p)
- PUF6 (Puf6p)
- DSN1 (MIND complex subunit DSN1)
- NUG1 (RNA-binding GTPase NUG1)
- VID24 (glucose-induced degradation complex subunit VID24)
- RPF2 (rRNA-binding ribosome biosynthesis protein RPF2)
- TIF6 (translation initiation factor 6)
- VID30 (glucose-induced degradation complex subunit VID30)
- MAK5 (ATP-dependent RNA helicase)
- RIX7 (putative AAA family ATPase RIX7)
- RRP17 (rRNA-processing protein RRP17)
- TOM1 (E3 ubiquitin-protein ligase TOM1)
- IMD4 (IMP dehydrogenase IMD4)
- RLP7 (Rlp7p)
- HAS1 (ATP-dependent RNA helicase HAS1)
- NAT1 (peptide alpha-N-acetyltransferase complex A subunit NAT1)
- ORC1 (origin recognition complex subunit 1)
- GIS2 (mRNA-binding translational activator GIS2)
- UBP3 (mRNA-binding ubiquitin-specific protease UBP3)
- RRP12 (mRNA-binding protein RRP12)
- BUD21 (Bud21p)
- SSB2 (Hsp70 family ATPase SSB2)
- RPL1B (60S ribosomal protein uL1 RPL1B)
- KRE33 (ribosome biosynthesis protein KRE33)
- LOC1 (Loc1p)
- CBF5 (pseudouridine synthase CBF5)
- NOP2 (rRNA (cytosine-C5-)-methyltransferase NOP2)
- BCY1 (cAMP-dependent protein kinase regulatory subunit BCY1)
- NOP1 (rRNA methyltransferase NOP1)
- UBC
- LSM1 (Lsm1p)
- NOP4 (mRNA-binding ribosome biosynthesis protein NOP4)
- PHO4 (phosphate-sensing transcription factor PHO4)
- CRM1 (exportin CRM1)
- DHH1 (DExD/H-box ATP-dependent RNA helicase DHH1)
- RPL2A (60S ribosomal protein uL2 RPL2A)
- BRX1 (ribosome biogenesis protein BRX1)
- MLP1 (Mlp1p)
- YTM1 (Ytm1p)
- NOG2 (putative GTPase NOG2)
- IXR1 (DNA-binding transcription repressor IXR1)

Set: RPL7B
